Organism: Homo sapiens
Source: HGNC gene groups

Vasoactive intestinal peptide family (3):
- ADCYAP1R1 (ADCYAP receptor type I)
- VIPR1 (vasoactive intestinal peptide receptor 1)
- VIPR2 (vasoactive intestinal peptide receptor 2)

Calcitonin (2):
CALCR CALCRL

Corticotropin releasing hormone (2):
- CRHR1 (corticotropin releasing hormone receptor 1)
- CRHR2 (corticotropin releasing hormone receptor 2)

Glucagon receptor family (6):
- GCGR (glucagon receptor)
- GHRHR (growth hormone releasing hormone receptor)
- GIPR (gastric inhibitory polypeptide receptor)
- GLP1R (glucagon like peptide 1 receptor)
- GLP2R (glucagon like peptide 2 receptor)
- SCTR (secretin receptor)

Parathyroid hormone (2):
- PTH1R (parathyroid hormone 1 receptor)
- PTH2R (parathyroid hormone 2 receptor)

Adhesion (33):
- ADGRA1 (adhesion G protein-coupled receptor A1)
- ADGRA2 (adhesion G protein-coupled receptor A2)
- ADGRA3 (adhesion G protein-coupled receptor A3)
- ADGRB1 (adhesion G protein-coupled receptor B1)
- ADGRB2 (adhesion G protein-coupled receptor B2)
- ADGRB3 (adhesion G protein-coupled receptor B3)
- ADGRD1 (adhesion G protein-coupled receptor D1)
- ADGRD2 (adhesion G protein-coupled receptor D2)
- ADGRE1 (adhesion G protein-coupled receptor E1)
- ADGRE2 (adhesion G protein-coupled receptor E2)
- ADGRE3 (adhesion G protein-coupled receptor E3)
- ADGRE4P (adhesion G protein-coupled receptor E4, pseudogene)
- ADGRE5 (adhesion G protein-coupled receptor E5)
- ADGRF1 (adhesion G protein-coupled receptor F1)
- ADGRF2P (adhesion G protein-coupled receptor F2, pseudogene)
- ADGRF3 (adhesion G protein-coupled receptor F3)
- ADGRF4 (adhesion G protein-coupled receptor F4)
- ADGRF5 (adhesion G protein-coupled receptor F5)
- ADGRG1 (adhesion G protein-coupled receptor G1)
- ADGRG2 (adhesion G protein-coupled receptor G2)
- ADGRG3 (adhesion G protein-coupled receptor G3)
- ADGRG4 (adhesion G protein-coupled receptor G4)
- ADGRG5 (adhesion G protein-coupled receptor G5)
- ADGRG6 (adhesion G protein-coupled receptor G6)
- ADGRG7 (adhesion G protein-coupled receptor G7)
- ADGRL1 (adhesion G protein-coupled receptor L1)
- ADGRL2 (adhesion G protein-coupled receptor L2)
- ADGRL3 (adhesion G protein-coupled receptor L3)
- ADGRL4 (adhesion G protein-coupled receptor L4)
- ADGRV1 (adhesion G protein-coupled receptor V1)
- CELSR1 (cadherin EGF LAG seven-pass G-type receptor 1)
- CELSR2 (cadherin EGF LAG seven-pass G-type receptor 2)
- CELSR3 (cadherin EGF LAG seven-pass G-type receptor 3)

Gene group: G protein-coupled receptors, Class B secretin-like
Identifier: HGNC group 263
Parent terms: subgroup of G protein-coupled receptors
Child terms with annotated genes: Vasoactive intestinal peptide family receptors  (3); Calcitonin receptors (CALCR) (2); Corticotropin releasing hormone receptors (CRHR) (2); Glucagon receptor family (6); Parathyroid hormone receptors (2); Adhesion G protein-coupled receptors (ADGR) (33)
